microRNA set: UUGACAC
Species: Homo sapiens
Database: miEAA, miRBase Seed family mature

microRNAs (2):
hsa-miR-514a-3p, hsa-miR-514b-3p
